Organism: Homo sapiens
Source: Enrichr library Rare Diseases AutoRIF Gene Lists
Set type: genes associated with a disease
Resource: https://amp.pharm.mssm.edu/geneshot/

Genes (160):
ADA AFP AGA ALK ALPP ANG ANO1 ARC ASCL1 ATF1 ATF2 B2M BAD BAIAP3 BAMBI BAX BCL2 BCL2L1 BCOR BCR BMP4 BRAF BRD4 CA1 CALB2
CCNB3 CCND1 CCS CD200 CD28 CD34 CD4 CD5 CD99 CDA CDKN2A CEACAM5 CGA CHUK CIC COIL COL1A1 COL4A5 CR1 CR2 CRX CTAG1B CTNNB1 DDIT3 DUX4
EFS EGR1 ERBB2 ERG ETV1 ETV4 ETV6 EWSR1 FEV FGFR4 FLI1 FLII FOXO4 FOXP3 FRY FUS FZD9 GAN GPI GRB10 HLA-A HLA-B HP IDH1 IGF1R
IL15 IL15RA IL2RB INS ISLR ITCH JAK1 JAK3 KCNH6 KDM1A KIT KRAS LGALS1 LRRC15 MAGEA4 MAP2K1 MCC MDM2 MDM4 MKI67 MLANA MTOR MYC MYCN MYF5
MYOD1 MYOG NANOG NES NFATC2 NGF NGFR NKX2-2 NTRK3 PATZ1 PAX2 PAX3 PAX7 PAX8 PDGFA PDGFRA PDGFRB PHOX2B PIK3CA POMC POR PRKCQ PTPRD REN RHO
RICTOR SALL4 SCT SIRT1 SKI SLC29A4 SMARCA4 SMARCB1 SMTN SOX10 SOX9 SP2 SRC SRL SS18 SSX1 SSX2 STAG2 STAT3 STS TEC TGFB1 TGFB3 TLE1 TP53
TP63 TTF1 TYR UBC USP6 VEGFA VIM VIP WT1 ZEB1

Gene set: Desmoplastic small round cell tumor
